abdominal segment 11 anterior compartment
Drosophila melanogaster, FlyBase phenotype annotations (phenotypic class, or the anatomical structure affected)

Any embryonic segment anterior compartment (FBbt:00111533) that is part of some abdominal segment 11 (FBbt:00000032).

Identifier: FBbt:00111560
Parent terms: is a embryonic segment anterior compartment; part of abdominal segment 11

Genes whose perturbation gives this phenotype (1):
- smo (smoothened): smo<unspecified> PMID:12466197
